# PMC10540449__F4

Organism: Homo sapiens
Source: Harmonizome dataset PFOCR Pathway Figure Associations 2024
Set type: pathway
Association: protein-pathway associations extracted from figures in published literature
Measurement: association by literature curation

BMP signaling in the development and regeneration of tooth roots: from mechanisms to applications (Pathway Figure Optical Character Recognition, )

Genes (13):
SMAD5 CTNNB1 UNG SHH SMAD4 SMAD7 SMAD6 MKI67 SMAD1 SMAD9 VIM BMPR1A APC

Study: PMC10540449
Link: https://pfocr.wikipathways.org/figures/PMC10540449__F4.html
